FUMARIC ACID
Homo sapiens, Probes & Drugs

Targets (5):
- EGLN1 (egl-9 family hypoxia inducible factor 1): biochemical pActivity 4.72; cellular pActivity 4.1
- EGLN3 (egl-9 family hypoxia inducible factor 3): cellular pActivity 4.22
- IFNG (interferon gamma): binding agent
- REP: covalent; biochemical pActivity 4.5
- TSHR (thyroid stimulating hormone receptor): biochemical pActivity 5.4
